Organism: Mus musculus
Source: miEAA, MNDR mature

microRNAs (5):
- mmu-miR-143-3p
- mmu-miR-145a-5p
- mmu-miR-155-5p
- mmu-miR-21a-5p
- mmu-miR-27a-3p

microRNA set: colon carcinoma
